Organism: Drosophila melanogaster
Source: Alliance of Genome Resources disease annotations
Evidence codes: IEA electronic annotation

Associated genes (1):
- Ace (Acetylcholine esterase): marker via orthology, IEA based on Ache (Rno), Bche (Rno)

Disease: leptospirosis
A primary bacterial infectious disease that involves systemic infection, has material basis in Leptospira, which is transmitted by contact with water, food, or soil containing urine from the infected animals. The infection has symptom jaundice, has symptom chills, has symptom fever, has symptom muscle pain, and has symptom hepatomegaly.
Identifier: DOID:2297
Synonyms: cane cutter fever; Fort Bragg fever; leptospira canicola infection; leptospira canicola infections; leptospiroses; leptospirosis canicola
Parent terms: is a primary bacterial infectious disease; is a Spirochaetales Infections; is a Gram-Negative Bacterial Infections
